# fimbria hippocampus

Organism: Mus musculus
Source: Alliance of Genome Resources curated wild-type expression
Aspect: anatomical structure

Genes expressed here (45):
- Tnfrsf17 (tumor necrosis factor receptor superfamily, member 17): (TS28, immunohistochemistry) PMID:24444792
- Hcn4 (hyperpolarization-activated, cyclic nucleotide-gated K+ 4): (TS28, immunohistochemistry) PMID:25761792; (TS27, immunohistochemistry) PMID:25761792
- Slc1a3 (solute carrier family 1 (glial high affinity glutamate transporter), member 3): (TS28, RNA in situ) PMID:8601800; (TS27, RNA in situ) PMID:8601800
- Adamts4 (ADAM metallopeptidase with thrombospondin type 1 motif 4): (TS28, knock-in reporter)
- Ahi1 (Abelson helper integration site 1): (TS28, immunohistochemistry) PMID:18785627
- Cntn5 (contactin 5): (TS28, immunohistochemistry) PMID:28346043
- Mbp (myelin basic protein): (TS28, immunohistochemistry) PMID:18490449; (TS28, immunohistochemistry) PMID:15813925
- Tnfsf13 (tumor necrosis factor (ligand) superfamily, member 13): (TS28, immunohistochemistry) PMID:24444792
- Sparc (secreted acidic cysteine rich glycoprotein): (TS27, immunohistochemistry) PMID:18366138
- Plp1 (proteolipid protein (myelin) 1): (TS28, RNA in situ) PMID:9717712
- Epha3 (Eph receptor A3): (TS27, immunohistochemistry) PMID:15892098
- Cntn2 (contactin 2): (TS28, immunohistochemistry) PMID:8089271; (TS27, immunohistochemistry) PMID:11044395; 1 more
- B3gat1 (beta-1,3-glucuronyltransferase 1): (TS28, immunohistochemistry) PMID:19892785
- Hcn2 (hyperpolarization-activated, cyclic nucleotide-gated K+ 2): (TS28, immunohistochemistry) PMID:25761792; (TS27, immunohistochemistry) PMID:25761792
- Rgma (repulsive guidance molecule family member A): (TS28, immunohistochemistry) PMID:23457482
- Prox1 (prospero homeobox 1): (TS28, immunohistochemistry) PMID:17117441; (TS28, RNA in situ) PMID:17117441; 1 more
- Slc17a5 (solute carrier family 17 (anion/sugar transporter), member 5): (TS28, immunohistochemistry) PMID:16023578
- Pip4k2a (phosphatidylinositol-5-phosphate 4-kinase, type II, alpha): (TS28, RNA in situ) PMID:15018809
- Rgmb (repulsive guidance molecule family member B): (TS28, immunohistochemistry) PMID:23457482
- Neo1 (neogenin): (TS28, immunohistochemistry) PMID:23457482
- Hcn1 (hyperpolarization activated cyclic nucleotide gated potassium channel 1): (TS28, immunohistochemistry) PMID:25761792; (TS27, immunohistochemistry) PMID:25761792
- Lpar1 (lysophosphatidic acid receptor 1): (TS28, RNA in situ) PMID:9717712
- Cnr1 (cannabinoid receptor 1): (TS27, immunohistochemistry) PMID:18973587
- Nefh (neurofilament, heavy polypeptide): (TS28, immunohistochemistry) PMID:24444792
- Tnk2 (tyrosine kinase, non-receptor, 2): (TS27, RNA in situ) PMID:16750431; (TS28, immunohistochemistry) PMID:16052498; 1 more
- Vim (vimentin): (TS27, immunohistochemistry) PMID:23285135
- Mirlet7d (microRNA let7d): (TS27, RNA in situ) PMID:31653921
- Sema4f (sema domain, immunoglobulin domain (Ig), TM domain, and short cytoplasmic domain): (TS27, RNA in situ) PMID:21945643
- Slc1a2 (solute carrier family 1 (glial high affinity glutamate transporter), member 2): (TS28, RNA in situ) PMID:8601800; (TS27, RNA in situ) PMID:8601800
- C1ql2 (complement component 1, q subcomponent-like 2): (TS28, RNA in situ) PMID:20525073
- Wif1 (Wnt inhibitory factor 1): (TS27, RNA in situ) PMID:18586116; (TS28, RNA in situ) PMID:18586116
- Coro1c (coronin, actin binding protein 1C): (TS28, immunohistochemistry) PMID:15813925
- Opalin (oligodendrocytic myelin paranodal and inner loop protein): (TS28, immunohistochemistry) PMID:18490449
- Epha4 (Eph receptor A4): (TS28, immunohistochemistry) PMID:14516691; (TS27, immunohistochemistry) PMID:14516691
- Dpysl2 (dihydropyrimidinase-like 2): (TS28, immunohistochemistry) PMID:9555025
- Prnp (prion protein): (TS28, immunohistochemistry) PMID:20394048; (TS27, immunohistochemistry) PMID:20394048
- Podxl (podocalyxin-like): (TS27, RNA in situ) PMID:15661640; (TS28, RNA in situ) PMID:15661640
- Fzd10 (frizzled class receptor 10): (TS27, RNA in situ) PMID:19056517
- L1cam (L1 cell adhesion molecule): (TS27, immunohistochemistry) PMID:11044395
- Gfap (glial fibrillary acidic protein): (TS28, immunohistochemistry) PMID:23285135; (TS27, immunohistochemistry) PMID:23285135
- Fabp7 (fatty acid binding protein 7, brain): (TS27, immunohistochemistry) PMID:18366138
- Tlr7 (toll-like receptor 7): (TS28, immunohistochemistry) PMID:22666391
- Mcm2 (minichromosome maintenance complex component 2): (TS27, immunohistochemistry) PMID:23285135
- Rtl1 (retrotransposon Gaglike 1): (TS27, immunohistochemistry) PMID:33484574
- Dcc (DCC netrin 1 receptor): (TS27, immunohistochemistry) PMID:11044395

Identifier: EMAPA:35345
Parent terms: part of hippocampus
